rough endoplasmic reticulum lumen
Canis lupus familiaris, Gene Ontology annotations

The volume enclosed by the membranes of the rough endoplasmic reticulum.

Identifier: GO:0048237
Synonyms: RER lumen; rough ER lumen
Parent terms: is a endoplasmic reticulum lumen; part of rough endoplasmic reticulum
Aspect: cellular component
Evidence codes: IBA biological aspect of ancestor; IEA electronic annotation

Genes annotated directly (1):
- LRPAP1 (LDL receptor related protein associated protein 1): is active in, IBA | located in, IEA
